Organism: Homo sapiens
Source: Human Phenotype Ontology gene annotations

Genes with this phenotype in their diseases (6):
- CDSN (corneodesmosin): Hypotrichosis simplex of the scalp (ORPHA:90368)
- KRT74 (keratin 74): Hypotrichosis simplex of the scalp (ORPHA:90368)
- ATL3 (atlastin GTPase 3): Hereditary sensory and autonomic neuropathy type 1 (ORPHA:36386, frequent)
- SPTLC1 (serine palmitoyltransferase long chain base subunit 1): Hereditary sensory and autonomic neuropathy type 1 (ORPHA:36386, frequent)
- ATL1 (atlastin GTPase 1): Hereditary sensory and autonomic neuropathy type 1 (ORPHA:36386, frequent)
- SPTLC2 (serine palmitoyltransferase long chain base subunit 2): Hereditary sensory and autonomic neuropathy type 1 (ORPHA:36386, frequent)

Genes in whose patients this phenotype was looked for and not seen (1):
- LEF1 : Ectodermal dysplasia 17 with or without limb malformations (OMIM:621224, 0/1)

Further genes annotated to more specific terms (234):
ABCA12, ABCC8, ACD, ADAMTS15, ADAT3, AIP, ALDH3A2, ALDOB, ALOX12B, ALOXE3, ALX4, AQP5, ARNT2, ARX, ASPRV1, ATP1A2, ATP1A3, BCL10, BIRC3, BOLA3, BRAF, CACNA1A, CACNA1S, CASK, CCDC91,
CCND1, CDH23, CDKN2A, CERS3, CFTR, CLCF1, CLCN6, CLCNKB, CLDN10, CNBP, COG6, COL11A1, COL17A1, COL6A1, COQ2, CRLF1, CST6, CSTB, CTC1, CTNNB1, CTNS, CTSB, CTSH, CUL4B, CYP4F22,
DDC, DKC1, DLST, DNMT3A, DSG1, DST, EDA, EDA2R, EDAR, EDARADD, ELOVL4, ELP1, EPAS1, ERCC4, ERCC6, ERCC8, FAM111B, FBXO11, FGFR1, FGFR2, FH, FLG, FLRT1, FOXP1, FUCA1,
GABRA3, GHR, GJB2, GJB6, GLA, GMPPA, GNA14, GPR101, GRB10, H19, HCRT, HESX1, HEXB, HINT1, HLA-B, HLA-DQB1, HLA-DRB1, HMBS, HNF1A, HNF4A, HNRNPK, HPGD, HRAS, IGF2, IGH,
IGHMBP2, IKBKG, IRF4, ITPR3, JAK2, JUP, KCNA1, KCNJ11, KCNJ18, KCTD1, KDF1, KIF1A, KIF1B, KLC2, KRAS, KRT1, KRT14, KRT16, KRT17, KRT5, KRT6A, KRT6B, KRT9, LAMB3, LEF1,
LIFR, LIPN, LMNB1, LRP6, LRRC7, MADD, MALT1, MAP2K1, MAP2K2, MAX, MBTPS2, MDH2, MEN1, MOG, MPL, MT-TL2, NECTIN1, NF1, NFKBIA, NGLY1, NHP2, NIPAL4, NLRP3, NOP10, NOTCH3,
NPM1, NTRK1, OTX2, P2RY11, P4HA2, PARN, PERP, PHOX2B, PKP1, PLAA, PNPLA1, POLA1, PORCN, PRDM12, PRKAR1A, PRNP, PROKR2, PTPN22, RET, RETREG1, RHOBTB2, RIPK4, ROGDI, RSPO1, RTEL1,
SCN11A, SCN2A, SCN9A, SDHA, SDHAF2, SDHB, SDHC, SDHD, SDR9C7, SERPINB7, SHANK3, SHQ1, SLC12A3, SLC13A5, SLC16A2, SLC18A2, SLC1A3, SLC25A11, SLC2A1, SLC39A14, SLCO2A1, SLURP1, SMARCAD1, SOX10, SOX2,
SOX3, SPR, SPRED2, STIM1, STS, SUCLA2, SUCLG1, SULT2B1, TAT, TERC, TERT, TGM1, THPO, TINF2, TMEM127, TNFSF4, TP53, TP63, TRAF6, TRANK1, TRIP4, TRPV3, TSPEAR, TYMS, UCP2,
USB1, VHL, WNK1, WNT10A, WRAP53, YY1, ZFHX2, ZNF365, ZNRF3

Phenotype: Hypohidrosis or hyperhidrosis
Identifier: HP:0007550
Synonyms: Lack of sweating or excessive sweating
Parent terms: is a Abnormality of skin adnexa physiology
Child terms with annotated genes: Hypohidrosis (83); Hyperhidrosis (162)
